TRERF1 (transcriptional regulating factor 1)
Homo sapiens, ChEA3 tissue library, colon

Content: genes co-expressed with the factor in samples of this tissue

Co-expressed genes (300):
RNF24, RUNX3, ARL4C, PHF21A, IL10RA, CASS4, HIVEP3, CBL, BCL6, BACH2, GPR132, SEMA4A, C10orf105, ATP8B4, ADCY7, NAPSB, CST7, GRK3, GATAD2B, SIGLEC7, TTYH2, CD300LF, CFP, WDFY4, CD1C,
KDM6B, PIK3R5, CD33, MANBA, SAMHD1, CRLF3, MOB3A, ADGRE3, CYLD, PILRA, CREB5, RASSF5, DAPP1, ST3GAL5, TLR6, ARHGEF6, SNX29, PIP4K2A, FCHO1, LY9, MAP4K1, PTAFR, LILRA1, JAML, SLC15A4,
CD300LB, BTLA, PPM1M, SLC6A6, MPEG1, NOD2, CLEC7A, INPP5D, IKZF1, CD3E, AMPD2, DOCK2, LCP1, FGD2, TLR1, RGS19, CIITA, HLA-DRB4, PCYOX1L, CD72, ITGAX, ZNF385A, UNC119, SERPINB9, CYSLTR2,
AC013264.1, RAB8B, PTPRC, BTN2A2, CCR7, KCNAB2, C17orf107, SEMA4D, AIF1, SNN, CBFA2T3, EVI2B, YBX1P1, ADA2, NAMPTP1, ZNF516, TTC9, UCP2, CXCR4, SELPLG, GGA2, ARHGEF3, RELT, NCKAP1L, CD48,
LAPTM5, ST8SIA4, NR4A3, INPP4A, CD300A, RIN3, GPR183, HAVCR2, PLCB2, P2RY13, ARPC2, JARID2, SMAP2, SIGLEC10, FLT3, NME8, ADGRG5, FCER1A, HLA-DMA, ARRB2, PARVG, THEMIS2, DENND4B, PRSS33, RASSF2,
APOBEC3G, BASP1, ZNF641, FMNL1, CDKN2D, WIPF1, DOCK10, RPL32P1, LCP2, FGD3, CEACAM4, HLA-DOA, HLA-DPA2, CD1E, CD244, LRRK2, MYO1G, WAS, COTL1, NLRP1, PLAUR, SSH2, CD83, GRK2, GAB3,
NCF1, CNPY3, FGR, FYB1, SLC12A6, HLA-F, ARHGAP9, LAT2, TNFRSF1B, AKNA, LSP1, PGS1, PPP1R18, ADAM8, HLA-DPB1, DOCK8, HLA-DQB1, HLA-DOB, MRTFA, OPRL1, HRH2, SLC15A3, SH2B2, LRRC25, TLR8,
IPCEF1, PFKFB3, TRAF3IP3, FAM53C, ADPGK, PRMT2IP, S100A4, SIPA1, RAC2, VAV1, TASL, CHST11, NFATC2, RGS2, TCF7, CNN2, PHACTR1, ARHGDIB, CCL22, LYSMD2, CTSW, TAGAP, SUSD3, CD7, CD4,
CDH23, SIRPB1, LY86, RNF130, PDE7A, RP13-228J13.8, SFMBT2, SLC66A3, RASGRP4, ELMO1, LILRB2, ANKRD13D, ARHGAP30, PIM1, TREML2, TSPAN32, IGSF6, PIK3CD, GNA13, IRF5, IFI30, CYTH4, EMILIN2, ZNF366, PTPN22,
SIRPB2, CDC42SE1, ITGA4, PRKCB, SH3BP2, TNFAIP2, MS4A14, LRRC18, NCR3, ARHGAP25, FCMR, TMEM273, SP110, RUBCN, GNGT2, ZC3HAV1, NAGK, CD86, NFAM1, GIMAP1, RNF166, FKBP15, RP11-848G14.5, SEPTIN6, APBB1IP,
DSE, LYN, AGTRAP, GPR171, RUFY4, NLRC4, LILRB3, CLEC12A, SLC6A16, SCN4B, DCANP1, HLA-DMB, LILRA2, HIVEP2, PTPRCAP, PRAM1, SLC25A37, STX16, NCF2, TMEM121B, ITGAM, LTB4R, C5AR1, BIN2, ADGRE4P,
HCLS1, TLR2, UBE2R2, AC018755.18, BPGM, MEFV, STIMATE-MUSTN1, ZNF331, DOCK11, SNAI3, SCAF4, C11orf21, CNGA4, HCK, ZNF319, XCR1, SNX20, NINJ1, CCND3, CERKL, RIPOR2, P2RY8, IL21R, TET2, ADAMTS7P1
